Organism: Homo sapiens
Source: miEAA, NPInter mature

microRNAs (6):
- hsa-miR-1253
- hsa-miR-23a-3p
- hsa-miR-218-1-3p
- hsa-miR-1972
- hsa-miR-23b-3p
- hsa-miR-3131

microRNA set: TUBB3
